cct3
Homo sapiens, Harmonizome dataset GeneRIF Biological Term Annotations

chaperonin containing TCP1, subunit 3 (gamma). The protein encoded by this gene is a molecular chaperone that is a member of the chaperonin containing TCP1 complex (CCT), also known as the TCP1 ring complex (TRiC). This complex consists of two identical stacked rings, each containing eight different proteins. Unfolded polypeptides enter the central cavity of the complex and are folded in an ATP-dependent manner. The complex folds various proteins, including actin and tubulin. Alternate transcriptional splice variants have been characterized for this gene. In addition, a pseudogene of this gene has been found on chromosome 8. [provided by RefSeq, Aug 2010] (NCBI Entrez Gene Database, 7203)

Set type: biological term
Association: gene-biological term associations from literature-supported statements describing functions of genes
Measurement: association by literature curation

Genes (4):
- SHC1 (SHC adaptor protein 1)
- JTB (jumping translocation breakpoint)
- CCT3 (chaperonin containing TCP1 subunit 3)
- COPA (coat protein complex I subunit alpha)
